Mitotic Metaphase and Anaphase
Homo sapiens, Harmonizome dataset Reactome Pathways 2014

Link: http://www.reactome.org/PathwayBrowser/#/R-HSA-2555396
Set type: pathway

Genes (173):
AHCTF1, ANAPC1, ANAPC10, ANAPC11, ANAPC2, ANAPC4, ANAPC5, ANAPC7, ANKLE2, AURKB, B9D2, BANF1, BIRC5, BUB1, BUB1B, BUB3, CDC16, CDC20, CDC23, CDC26, CDC27, CDCA5, CDCA8, CENPA, CENPC,
CENPE, CENPF, CENPH, CENPI, CENPK, CENPL, CENPM, CENPN, CENPO, CENPP, CENPQ, CENPS, CENPT, CENPU, CKAP5, CLASP1, CLASP2, CLIP1, DSN1, EMD, ERCC6L, ESPL1, FBXO5, HDAC8, INCENP,
ITGB3BP, KIF18A, KIF2A, KIF2B, KIF2C, KNL1, KNTC1, LEMD2, LEMD3, LMNA, LMNB1, MAD1L1, MAD2L1, MAPRE1, MIS12, NDC80, NDE1, NDEL1, NSL1, NUDC, NUF2, NUP107, NUP133, NUP160, NUP37,
NUP43, NUP85, NUP98, PAFAH1B1, PDS5A, PDS5B, PLK1, PMF1, PPP1CC, PPP2CA, PPP2CB, PPP2R1A, PPP2R1B, PPP2R2A, PPP2R5A, PPP2R5B, PPP2R5C, PPP2R5D, PPP2R5E, PSMA1, PSMA2, PSMA3, PSMA4, PSMA5, PSMA6,
PSMA7, PSMA8, PSMB1, PSMB10, PSMB11, PSMB2, PSMB3, PSMB4, PSMB5, PSMB6, PSMB7, PSMB8, PSMB9, PSMC1, PSMC2, PSMC3, PSMC4, PSMC5, PSMC6, PSMD1, PSMD10, PSMD11, PSMD12, PSMD13, PSMD14,
PSMD2, PSMD3, PSMD4, PSMD5, PSMD6, PSMD7, PSMD8, PSMD9, PSME1, PSME2, PSME3, PSME4, PSMF1, PTTG1, RAD21, RANBP2, RANGAP1, RCC2, RPS27, RPS27A, SEC13, SEH1L, SGO1, SGO2, SKA1,
SKA2, SMC1A, SMC3, SPC24, SPC25, SPDL1, STAG1, STAG2, TAOK1, TMPO, UBA52, UBB, UBC, UBE2C, UBE2D1, UBE2E1, VRK1, VRK2, WAPL, XPO1, ZW10, ZWILCH, ZWINT
